# LIN54

Organism: Homo sapiens
Source: miEAA, miRTarBase mature

microRNAs (38):
hsa-miR-216a-3p, hsa-miR-7856-5p, hsa-miR-6815-3p, hsa-miR-3658, hsa-miR-3617-5p, hsa-miR-18a-5p, hsa-miR-199a-3p, hsa-miR-4719, hsa-miR-4666a-5p, hsa-miR-499a-3p, hsa-miR-510-3p, hsa-miR-499a-5p, hsa-miR-208b-3p, hsa-miR-128-3p, hsa-miR-208a-3p, hsa-miR-199b-3p, hsa-miR-32-5p, hsa-miR-1179, hsa-miR-6891-5p, hsa-miR-6809-5p, hsa-miR-4695-5p, hsa-miR-513a-5p, hsa-miR-3681-3p, hsa-miR-641, hsa-miR-103b,
hsa-miR-4735-3p, hsa-miR-3612, hsa-miR-4474-3p, hsa-miR-3173-3p, hsa-miR-18b-5p, hsa-miR-27a-3p, hsa-miR-4275, hsa-miR-126-5p, hsa-miR-3129-5p, hsa-miR-1244, hsa-miR-27b-3p, hsa-miR-499b-3p, hsa-miR-650
